# Myeloid cells, Peritoneum

Organism: Homo sapiens
Source: singleCellBase
Tissue: Peritoneum

Markers, PMID 33398161 (9):
CD163, FCG3A, CD14, PTPRC, LYZ, CD68, S100A8, ITGAX, S100A9

Papers: Single-cell dissection of intratumoral heterogeneity and lineage diversity in metastatic gastric adenocarcinoma
